Organism: Homo sapiens
Source: GenCC gene-disease validity submissions

Genes (1):
- AIFM1 (apoptosis inducing factor mitochondria associated 1): strong (x-linked, Labcorp Genetics (formerly Invitae)) PMID:23217327 PMID:30031633; supportive (x-linked, Orphanet) PMID:23217327; strong (x-linked, PanelApp Australia) PMID:25986071

Disease: Charcot-Marie-Tooth disease X-linked recessive 4
Identifier: MONDO:0010689
